# negative regulation of translation in response to stress (GO:0032055)

Organism: Homo sapiens
Source: miEAA, GO Annotations indirect mature

microRNAs (3):
hsa-let-7e-5p, hsa-miR-218-5p, hsa-miR-197-3p
